Organism: Rattus norvegicus
Source: Gene Ontology annotations
Aspect: cellular component
Evidence codes: ISO sequence orthology

Genes annotated directly (2):
- Msh2 (mutS homolog 2): part of, ISO
- Msh3 (mutS homolog 3): part of, ISO

GO term: MutSbeta complex
A heterodimer involved in binding to and correcting insertion/deletion mutations. In human the complex consists of two subunits, MSH2 and MSH3.
Identifier: GO:0032302
Synonyms: MSH2/MSH3 complex
Parent terms: is a mismatch repair complex; is a nuclear protein-containing complex
